negative regulation of viral genome replication
Homo sapiens, Harmonizome dataset GO Biological Process Annotations 2015

Any process that stops, prevents, or reduces the frequency, rate or extent of viral genome replication. (Gene Ontology, GO_0045071)

Link: http://amigo.geneontology.org/amigo/term/GO:0045071
Set type: biological process

Genes (42):
- APOBEC3H (apolipoprotein B mRNA editing enzyme catalytic subunit 3H)
- HMGA2 (high mobility group AT-hook 2)
- MX1 (MX dynamin like GTPase 1)
- APOBEC3G (apolipoprotein B mRNA editing enzyme catalytic subunit 3G)
- PARP10 (poly(ADP-ribose) polymerase family member 10)
- SLPI (secretory leukocyte peptidase inhibitor)
- ILF3 (interleukin enhancer binding factor 3)
- EIF2AK2 (eukaryotic translation initiation factor 2 alpha kinase 2)
- PROX1 (prospero homeobox 1)
- SRPK2 (SRSF protein kinase 2)
- OASL (2'-5'-oligoadenylate synthetase like)
- IFNL3 (interferon lambda 3)
- INPP5K (inositol polyphosphate-5-phosphatase K)
- ZC3HAV1 (zinc finger CCCH-type containing, antiviral 1)
- IFIT1 (interferon induced protein with tetratricopeptide repeats 1)
- MAVS (mitochondrial antiviral signaling protein)
- PLSCR1 (phospholipid scramblase 1)
- RNASEL (ribonuclease L)
- IFITM2 (interferon induced transmembrane protein 2)
- IFNB1 (interferon beta 1)
- TNIP1 (TNFAIP3 interacting protein 1)
- IFITM3 (interferon induced transmembrane protein 3)
- BST2 (bone marrow stromal cell antigen 2)
- VAPA (VAMP associated protein A)
- RSAD2 (radical S-adenosyl methionine domain containing 2)
- APOBEC3F (apolipoprotein B mRNA editing enzyme catalytic subunit 3F)
- CCL5 (C-C motif chemokine ligand 5)
- SRPK1 (SRSF protein kinase 1)
- OAS3 (2'-5'-oligoadenylate synthetase 3)
- TNF (tumor necrosis factor)
- CCNK (cyclin K)
- BTBD17 (BTB domain containing 17)
- LTF (lactotransferrin)
- OAS1 (2'-5'-oligoadenylate synthetase 1)
- IFITM1 (interferon induced transmembrane protein 1)
- ISG20 (interferon stimulated exonuclease gene 20)
- ISG15 (ISG15 ubiquitin like modifier)
- APOBEC3C (apolipoprotein B mRNA editing enzyme catalytic subunit 3C)
- ADAR (adenosine deaminase RNA specific)
- PRKN (parkin RBR E3 ubiquitin protein ligase)
- FAM111A (FAM111 trypsin like peptidase A)
- IFI16 (interferon gamma inducible protein 16)
